Organism: Homo sapiens
Source: Human Phenotype Ontology gene annotations

Genes with this phenotype in their diseases (1):
- TRANK1 (tetratricopeptide repeat and ankyrin repeat containing 1): Kleine-Levin syndrome (ORPHA:33543, frequent)

Phenotype: Parosmia
Misperception of existing odor, that is, distorted or altered olfactory perception in the presence of known stimuli.
Identifier: HP:0034004
Parent terms: is a Abnormality of the sense of smell
